Elf1 (E74 like ETS transcription factor 1)
Mus musculus, TFLink, small-scale evidence

Targets (13):
- Epha7 (Eph receptor A7): inferred by curator [TRRUST]; PMID 29087512, 9010230
- Csf1r (colony stimulating factor 1 receptor): inferred by curator [TRRUST]; PMID 29087512, 9506963
- Rhox5 (reproductive homeobox 5): inferred by curator [TRRUST]; PMID 19285002, 29087512
- Cd1d1 (CD1d1 antigen): inferred by curator [TRRUST]; PMID 29087512, 16002702
- Flii (flightless I actin binding protein): chromatin immunoprecipitation assay, inferred by curator [GTRD, TRRUST]; PMID 19829305, 29087512, 27924024
- Tal1 (T cell acute lymphocytic leukemia 1): inferred by curator [TRRUST]; PMID 9786909, 29087512
- Il3 (interleukin 3): inferred by curator [TRRUST]; PMID 8662845, 29087512
- Fcer1g (Fc receptor, IgE, high affinity I, gamma polypeptide): chromatin immunoprecipitation assay, inferred by curator [GTRD, TRRUST]; PMID 18629488, 29087512, 27924024
- Tollip (toll interacting protein): chromatin immunoprecipitation assay, inferred by curator [GTRD, TRRUST]; PMID 21867680, 29087512, 27924024
- Dntt (deoxynucleotidyltransferase, terminal): inferred by curator [TRRUST]; PMID 29087512, 8887642
- Fcer1a (Fc receptor, IgE, high affinity I, alpha polypeptide): inferred by curator [TRRUST]; PMID 18629488, 29087512
- Fli1 (Fli1 proto-oncogene, ETS transcription factor): inferred by curator [TRRUST]; PMID 19829305, 29087512
- Lyl1 (lymphoblastomic leukemia 1): chromatin immunoprecipitation assay, inferred by curator [GTRD, TRRUST]; PMID 29087512, 27924024, 17053063
